ETS2
Homo sapiens, Harmonizome dataset Pathway Commons Protein-Protein Interactions

v-ets avian erythroblastosis virus E26 oncogene homolog 2. This gene encodes a transcription factor which regulates genes involved in development and apoptosis. The encoded protein is also a protooncogene and shown to be involved in regulation of telomerase. A pseudogene of this gene is located on the X chromosome. Alternative splicing results in multiple transcript variants. [provided by RefSeq, Jan 2012] (NCBI Entrez Gene Database, 2114)

Link: http://www.ncbi.nlm.nih.gov/gene/2114
Set type: interacting protein
Association: protein-protein associations from low-throughput or high-throughput protein-protein interaction data
Measurement: association by data aggregation

Genes (39):
- FOS (Fos proto-oncogene, AP-1 transcription factor subunit)
- IL4 (interleukin 4)
- SMARCA4 (SWI/SNF related BAF chromatin remodeling complex subunit ATPase 4)
- TDP2 (tyrosyl-DNA phosphodiesterase 2)
- SRC (SRC proto-oncogene, non-receptor tyrosine kinase)
- NCOR1 (nuclear receptor corepressor 1)
- ZFYVE9 (zinc finger FYVE-type containing 9)
- PRR11 (proline rich 11)
- JAK3 (Janus kinase 3)
- CREBBP (CREB binding lysine acetyltransferase)
- SUMO2 (small ubiquitin like modifier 2)
- CDK10 (cyclin dependent kinase 10)
- PSEN1 (presenilin 1)
- IL4R (interleukin 4 receptor)
- ETS1 (ETS proto-oncogene 1, transcription factor)
- TP53 (tumor protein p53)
- TWIST2 (twist family bHLH transcription factor 2)
- EP300 (EP300 lysine acetyltransferase)
- CAMK2A (calcium/calmodulin dependent protein kinase II alpha)
- ZMYND11 (zinc finger MYND-type containing 11)
- UBC (ubiquitin C)
- POU5F1 (POU class 5 homeobox 1)
- GATA3 (GATA binding protein 3)
- SMARCE1 (SWI/SNF related BAF chromatin remodeling complex subunit E1)
- MAPK3 (mitogen-activated protein kinase 3)
- NCOA3 (nuclear receptor coactivator 3)
- NR3C1 (nuclear receptor subfamily 3 group C member 1)
- MAPK1 (mitogen-activated protein kinase 1)
- SPI1 (Spi-1 proto-oncogene)
- SMARCB1 (SWI/SNF related BAF chromatin remodeling complex subunit B1)
- TWIST1 (twist family bHLH transcription factor 1)
- JAK1 (Janus kinase 1)
- COP1 (COP1 E3 ubiquitin ligase)
- SRA1 (steroid receptor RNA activator 1)
- STAT5B (signal transducer and activator of transcription 5B)
- ERG (ETS transcription factor ERG)
- JUN (Jun proto-oncogene, AP-1 transcription factor subunit)
- XPO1 (exportin 1)
- IL2RG (interleukin 2 receptor subunit gamma)
